# HIST1H2AA

Organism: Homo sapiens
Source: miEAA, miRTarBase mature

microRNAs (11):
- hsa-miR-760
- hsa-miR-6865-5p
- hsa-miR-8057
- hsa-miR-6802-5p
- hsa-miR-34a-5p
- hsa-miR-146a-3p
- hsa-miR-5693
- hsa-miR-4766-5p
- hsa-miR-6822-3p
- hsa-miR-1276
- hsa-miR-6815-5p
